valine biosynthetic process (GO:0009099)
Mus musculus, miEAA, GO Annotations indirect mature

microRNAs (6):
- mmu-miR-3971
- mmu-miR-712-5p
- mmu-miR-9-5p
- mmu-miR-877-5p
- mmu-miR-1936
- mmu-miR-125a-3p
